Frontotemporal Dementia
Homo sapiens, Harmonizome dataset DisGeNET Gene-Disease Associations

A basal ganglia disease characterized by progressive neuronal loss predominantly involving the frontal and/or temporal lobes of the brain resulting in a gradual and progressive decline in behavior or language. (Human Disease Ontology, DOID_9255)

Link: https://www.disgenet.org/browser/0/1/0/C0338451
Set type: disease
Association: gene-disease associations curated from genetic association studies
Measurement: genetic association by data aggregation from genome-wide association and other genetic association studies

Genes (305):
LRRK2 SLC6A3 CXCL8 GLCE STH CYP2D6 CCNF SOX10 DCTN4 MEF2C MATR3 DAPK1 RREB1 PIN1 APP MASP2 MAP4K4 SIGMAR1 SARM1 ADA SLC6A4 MFSD8 RAB29 DECR1 TIMP1
PTBP2 CAMK2A PHF1 NEFH CDK1 TEPSIN SLC25A38 SUCLA2 PEDS1 PSG7 GNE RMDN2 PCBP2 RMDN3 PSEN2 ACHE APOC1 RBMS3 PSEN1 NFKB2 NONO HSPA4 RNPS1 RIPK1 POFUT3
TREM2 MAPK3 HNRNPH1 GEMIN4 BNIP1 SH3RF1 CDC7 LMNA SLC11A2 LAMP1 DDX3X SPG11 NR2C2 CFDP1 RBMX DNM2 ST3GAL4 DLD PGF SQSTM1 NPEPPS HMBS GLDC SGSM3 SMUG1
TMED9 CTR9 MAP3K7 BCHE CLU AAAS ST18 SNCA EWSR1 PFN1 OPTN PEDS1-UBE2V1 DNAH8 TTBK2 PIK3R4 CLDN2 KDM1A ZNF629 CTSD L3MBTL1 DMRT1 CSNK1D SMARCA1 SORT1 CDK6
CRHR1 NDUFS1 TIA1 DPP6 APOE TMEM106B CTSC HLA-DRB1 ELP1 SETX SYN1 ITGB2 CIT GFAP CYP27A1 NSF HNRNPH2 ALB PSG8 NPY NAPG PSPH MRNIP INA GRN
ATP9B DCUN1D1 CHMP6 RAB38 SRRM2 UBE2V1 UBN1 NUP62 HNRNPA2B1 PNO1 ADAMTS2 PSAP GTF2H1 ZNF253 CEACAM6 IGFALS DCTN1 MCIDAS TPPP TOMM40 CEACAM4 IRF7 CHMP2B DNMT1 DNER
LAD1 ZNF763 SPTLC1 SYBU SRSF4 TEAD1 DCT PICALM MAPT MAOA TUBA4A PSG1 SPAG8 RAB3GAP2 HNRNPDL HTT NDUFAF8 CYCS EXT2 UBQLN2 NOTCH3 REG1A ALYREF MAPK8 SLC18A2
DKK1 ZNF436 CDK5R1 ZNF569 STMN2 XRCC5 NOS2 COL28A1 RPS25 BTNL2 BAP1 TBK1 GABRB2 CEP131 PRKAR1B MMP9 MMP2 SUMO1 FBXW10B TYRO3 GNA12 EXT1 APOD NUP98 RBM45
SST SFPQ WASHC5 LAMC2 CDK5 ANPEP CHAF1A TNIK HNRNPA1 GSK3B PSG2 SYNCRIP FMNL1 HAP1 RAN CSF2 ELP2 APEX1 HNRNPC HNRNPR TAF15 IFNA13 ERGIC1 SRSF9 TSBP1
FLNC BRCA1 IFNA1 MAP3K14 ATP5F1A LEP RIDA ATG7 SERPINI1 CHI3L1 RBM8A PSPN STXBP3 TARDBP LCN2 FUS TFPI2 KIF5A SMURF1 NRGN PYY CASP3 POLD1 EIF4G2 RRM1
SNAP25 PABPN1 MT-ND1 CHIT1 FMR1 CHMP2A AARS2 PDLIM5 GRIA3 GAP43 CBS NEFM ATXN2 GFRA2 ITM2B C9orf72 KMT5A ACE PRNP PTCRA CASP2 VCP XPO1 CHCHD10 CARM1
CHCHD2 MSMB EIF2AK3 PLA2G6 F11 SOD1 ABL1 BPIFA2 HCRT IGF1 PTBP1 VEGFA WNT5A SERPINF1 TNF SRSF3 ZFYVE26 TDP1 RANBP2 ERBB4 NEFL ADARB1 MAK16 CALCOCO2 KHDRBS1
SLC25A27 PSMD2 AFF2 UNC13A RMDN1
